Organism: Caenorhabditis elegans
Source: Gene Ontology annotations
Aspect: biological process
Evidence codes: IEA electronic annotation

Genes annotated directly (2):
- rars-1 (putative arginine--tRNA ligase, cytoplasmic): involved in, IEA
- rars-2 (putative arginine--tRNA ligase, mitochondrial): involved in, IEA

GO term: arginyl-tRNA aminoacylation
The process of coupling arginine to arginyl-tRNA, catalyzed by arginyl-tRNA synthetase. The arginyl-tRNA synthetase is a class-I synthetase. The activated amino acid is transferred to the 2'-OH group of an alanine accetping tRNA. The 2'-O-aminoacyl-tRNA will ultimately migrate to the 3' position via transesterification.
Identifier: GO:0006420
Parent terms: is a tRNA aminoacylation for protein translation
